Organism: Dictyostelium discoideum
Source: Gene Ontology annotations
Aspect: biological process
Evidence codes: IEA electronic annotation

Genes annotated directly (1):
- hprT (hypoxanthine phosphoribosyltransferase): involved in, IEA

Further genes annotated to more specific terms (10):
ada, adk, adkA, amdA, aprt, DDB_G0287985, DDB_G0288757, dgk, naprt, pgmB

GO term: purine-containing compound salvage
Any process that generates a purine-containing compound, any nucleobase, nucleoside, nucleotide or nucleic acid that contains a purine base, from derivatives of them without de novo synthesis.
Identifier: GO:0043101
Parent terms: is a metabolic compound salvage; is a purine-containing compound biosynthetic process
Child terms with annotated genes: purine ribonucleoside salvage (4); purine nucleotide salvage (7); purine nucleobase salvage (3); purine deoxyribonucleoside salvage (1)
